Organism: Homo sapiens
Source: miEAA, miRTarBase mature

microRNAs (24):
hsa-miR-625-5p, hsa-miR-4739, hsa-miR-92a-3p, hsa-miR-6780b-5p, hsa-miR-6727-3p, hsa-miR-1321, hsa-miR-323a-5p, hsa-miR-4716-3p, hsa-miR-7106-5p, hsa-miR-5006-5p, hsa-miR-7515, hsa-miR-3202, hsa-miR-876-3p, hsa-miR-4271, hsa-miR-4790-3p, hsa-miR-4755-3p, hsa-miR-4725-3p, hsa-miR-6794-5p, hsa-miR-6798-5p, hsa-miR-4747-5p, hsa-miR-4722-3p, hsa-miR-5196-5p, hsa-miR-4756-5p, hsa-miR-766-5p

microRNA set: CRTC2
